Structure: ABaraapppaa
Species: Caenorhabditis elegans
Database: WormBase anatomy annotations
Description: embryonic cell
Identifier: WBbt:0006566
Parent terms: is a embryonic cell

Genes expressed here (4):
- ced-3 (Cell death protein 3 subunit p17): WBPaper00048973
- egl-18 (Putative transcription factor egl-18): WBPaper00004833
- elt-6 (Transcription factor elt-6): WBPaper00004833
- hcp-3 (Histone H3-like centromeric protein hcp-3): uncertain, WBPaper00005281

Genes expressed here: enriched, WBPaper00061340 (299):
AH9.3 aipl-1 air-1 ajm-1 ani-2 asp-4 atf-2 B0432.8 BE0003N10.6 best-10 brd-1 C03B1.14 C03C10.2 C03C10.5 C03E10.3 C06B8.7 C13F10.6 C14B1.2 C17F4.8 C17G10.3 C24H12.1 C24H12.2 C26B9.1 C29E4.17 C30A5.4
C34C12.12 C38H2.2 C39F7.5 C40A11.2 C40A11.3 C40A11.4 C40A11.6 C43C3.4 C46A5.6 C48D1.1 C50B8.4 cank-26 cat-1 ccep-135 cdh-3 ceh-19 ceh-34 ceh-48 cest-17 cest-7 cip-2A citk-1 clec-187 clik-3 col-99
cpn-1 cutl-11 cutl-28 cyn-15 dct-1 decr-1.2 del-7 del-8 dma-1 dos-3 dsb-3 dzpr-1 EEED8.2 efl-3 egl-43 egl-46 emc-5 enpl-1 exo-3 eya-1 F01F1.15 F08G12.3 F13H10.9 F14B4.1 F16F9.1
F17A9.4 F19C6.3 F19C6.4 F21D9.1 F23D12.4 F23F1.10 F26E4.7 F26F12.4 F26F2.8 F26F4.8 F28B4.4 F31A3.5 F32D1.3 F33G12.3 F38B6.3 F38B7.3 F40G9.15 F40G9.6 F42H11.1 F44E5.5 F46C5.10 F47B8.3 F47E1.4 F48E3.6 F48E8.4
F49E11.2 F52G2.3 F53G12.8 F53G12.9 F54C9.3 F54E4.3 F54E7.9 F57B1.6 F58D2.2 F58H1.5 F58H1.7 F59E12.6 fbxa-137 fbxb-107 fbxb-17 fbxb-39 fbxb-41 fbxb-44 fbxb-45 fbxb-78 fbxb-88 fbxb-98 fbxc-25 fbxl-5 frm-2
gadr-3 gcy-13 gip-1 gip-2 gipc-1 gln-5 gln-6 glr-8 gogo-1 gpx-3 gst-11 gtsf-1 H03E18.2 H12D21.6 H24K24.2 H25P19.1 ham-1 hex-2 hil-2 hil-3 hil-7 his-40 hlh-14 hmg-1.2 hst-3.2
htt-1 htz-1 K01C8.2 K02E10.6 K04G2.12 K09A9.8 K09C4.1 K10H10.12 K11G9.5 kbp-2 klf-2 kola-3 let-522 lgc-27 lin-17 lury-1 M01D1.12 M04F3.5 M05B5.7 M199.7 M6.11 maph-1.3 math-34 mec-12 mec-6
mif-4 mob-3 mpst-2 mpst-3 myrf-1 nac-2 ncx-5 nep-16 nhr-126 nhr-136 nhr-211 nhr-228 nhr-239 nhr-59 nhr-66 nlr-1 nmgp-1 nmtn-1 nssp-22 nssp-25 nstp-5 ntl-11 ogdh-2 pha-2 pha-4
pitr-3 plp-1 plx-1 ppm-1.D pqn-73 ptp-1 pxd-1 R07E3.7 R09E10.5 R12E2.8 rab-37 rad-54.L2 rars-1 rfip-2 rmif-2 rom-1 sdz-11 sgo-1 skr-10 skr-19 skr-20 skr-21 slfl-5 smf-1 spe-36
spe-54 srg-13 srh-173 srh-303 srlf-35 srr-4 srv-1 sto-4 swsn-2.2 swsn-7 syd-9 sys-1 T01B6.1 T02C1.2 T02E9.5 T02G5.15 T02H6.1 T04D3.5 T04F3.3 T04G9.6 T05E12.6 T12G3.4 T16A9.3 T19D12.1 T20G5.8
T24B8.3 T25B2.1 T25D10.4 T25D3.4 T28B8.1 T28D6.4 T28D9.1 teg-4 tiar-2 tmc-1 tsp-13 ttr-54 ttx-3 twk-11 twk-43 uev-3 ugt-50 uig-1 ulp-3 unc-71 unc-86 vmo-1 W01D2.6 W04A8.3 W04A8.4
W04B5.3 W10D9.1 wrm-1 Y116A8C.20 Y17G7B.18 Y17G9B.11 Y37A1A.4 Y39B6A.10 Y39B6A.42 Y45G5AM.7 Y47G6A.31 Y48E1C.2 Y56A3A.33 Y57G11C.36 Y73E7A.1 Y73F8A.35 zeel-1 zig-4 zipt-3 ZK1010.8 ZK430.5 ZK783.7 ZK836.3 ZK899.2
